GO term: proton-transporting V-type ATPase complex
Species: Gallus gallus
Database: Gene Ontology annotations
Description: A proton-transporting two-sector ATPase complex that couples ATP hydrolysis to the transport of protons across a concentration gradient. The resulting transmembrane electrochemical potential of H+ is used to drive a variety of (i) secondary active transport systems via H+-dependent symporters and antiporters and (ii) channel-mediated transport systems. The complex comprises a membrane sector (V0) that carries out proton transport and a cytoplasmic compartment sector (V1) that catalyzes ATP hydrolysis. V-type ATPases are found in the membranes of organelles such as vacuoles, endosomes, and lysosomes, and in the plasma membrane.
Identifier: GO:0033176
Synonyms: hydrogen-translocating V-type ATPase complex
Parent terms: is a proton-transporting two-sector ATPase complex; is a cation-transporting ATPase complex; is a ATPase complex
Child terms with annotated genes: vacuolar proton-transporting V-type ATPase complex (20); proton-transporting V-type ATPase, V0 domain (10); proton-transporting V-type ATPase, V1 domain (9); plasma membrane proton-transporting V-type ATPase complex (2)
Aspect: cellular component
Evidence codes: IBA biological aspect of ancestor; IEA electronic annotation

Genes annotated directly (3):
- ATP6AP1 (ATPase H+ transporting accessory protein 1): part of, IBA
- ATP6V1D (ATPase H+ transporting V1 subunit D): part of, IBA; IEA
- ATP6AP1L (ATPase H+ transporting accessory protein 1 like): part of, IBA

Genes annotated directly: part of, IEA (6):
- ATP6V0A2 (ATPase H+ transporting V0 subunit a2)
- ATP6V0B (ATPase H+ transporting V0 subunit b)
- ATP6V0C (ATPase H+ transporting V0 subunit c)
- ATP6V1A (ATPase H+ transporting V1 subunit A)
- ATP6V1C1 (ATPase H+ transporting V1 subunit C1)
- ATP6V1G1 (ATPase H+ transporting V1 subunit G1)

Further genes annotated to more specific terms (15):
- ATP6V1B2 (ATPase H+ transporting V1 subunit B2)
- ATP6V1H (ATPase H+ transporting V1 subunit H)
- TCIRG1 (T-cell immune regulator 1, ATPase H+ transporting V0 subunit a3)
- ATP6AP2 (ATPase H+ transporting accessory protein 2)
- ATP6V1G3 (ATPase H+ transporting V1 subunit G3)
- ATP6V1C2 (ATPase H+ transporting V1 subunit C2)
- LOC776719 (V-type proton ATPase catalytic subunit A-like)
- ATP6V0E1 (ATPase H+ transporting V0 subunit e1)
- TMEM199 (transmembrane protein 199)
- RNASEK (ribonuclease K)
- ATP6V0A1 (ATPase H+ transporting V0 subunit a1)
- ATP6V0D1 (ATPase H+ transporting V0 subunit d1)
- ATP6V0D2 (ATPase H+ transporting V0 subunit d2)
- ATP6V0A4 (ATPase H+ transporting V0 subunit a4)
- ATP6V1E1 (ATPase H+ transporting V1 subunit E1)
